Organism: Homo sapiens
Source: miEAA, NPInter mature

microRNAs (36):
hsa-miR-3139, hsa-miR-934, hsa-miR-744-3p, hsa-miR-662, hsa-miR-3144-3p, hsa-miR-25-3p, hsa-miR-1276, hsa-miR-1248, hsa-miR-539-5p, hsa-miR-1257, hsa-miR-335-3p, hsa-miR-27b-3p, hsa-miR-762, hsa-miR-632, hsa-miR-362-3p, hsa-miR-3065-3p, hsa-miR-631, hsa-miR-421, hsa-miR-936, hsa-miR-379-3p, hsa-miR-339-3p, hsa-miR-922, hsa-miR-885-3p, hsa-miR-218-1-3p, hsa-miR-205-3p,
hsa-miR-1294, hsa-miR-431-3p, hsa-miR-3185, hsa-miR-28-3p, hsa-miR-9-3p, hsa-miR-3115, hsa-miR-219a-1-3p, hsa-miR-151a-3p, hsa-miR-649, hsa-miR-708-3p, hsa-miR-141-3p

microRNA set: ACP1
